Organism: Homo sapiens
Source: Probes & Drugs

Targets (8):
- CHRNA1 (cholinergic receptor nicotinic alpha 1 subunit): cellular pActivity 7.8
- CHRNA3 (cholinergic receptor nicotinic alpha 3 subunit): cellular pActivity 8.48
- CHRNA4 (cholinergic receptor nicotinic alpha 4 subunit): cellular pActivity 7.44
- CHRNB1 (cholinergic receptor nicotinic beta 1 subunit): cellular pActivity 7.8
- CHRNB2 (cholinergic receptor nicotinic beta 2 subunit): cellular pActivity 7.46
- CHRNB4 (cholinergic receptor nicotinic beta 4 subunit): cellular pActivity 8.48
- CHRND (cholinergic receptor nicotinic delta subunit): cellular pActivity 7.8
- CHRNG (cholinergic receptor nicotinic gamma subunit): cellular pActivity 7.8

Compound: PD089664
